Organism: Caenorhabditis elegans
Source: Gene Ontology annotations
Aspect: biological process
Evidence codes: IBA biological aspect of ancestor; IDA direct assay; IEA electronic annotation

Genes annotated directly (3):
- twf-2 (Twinfilin): involved in, IEA
- unc-78 (Actin-interacting protein 1): involved in, IDA PMID:12953066
- vab-19 (ANK_REP_REGION domain-containing protein): involved in, IEA; IBA

Further genes annotated to more specific terms (8):
add-1, cap-1, cap-2, fli-1, gsnl-1, tmd-2, unc-94, viln-1

GO term: negative regulation of actin filament polymerization
Any process that stops, prevents, or reduces the frequency, rate or extent of actin polymerization.
Identifier: GO:0030837
Synonyms: down regulation of actin filament polymerization; down-regulation of actin filament polymerization; downregulation of actin filament polymerization; negative regulation of actin polymerization
Parent terms: is a regulation of actin filament polymerization; is a negative regulation of protein polymerization; is a negative regulation of cytoskeleton organization; is a negative regulation of supramolecular fiber organization
Regulates: negatively regulates actin filament polymerization
Child terms with annotated genes: actin filament capping (9)
